Organism: Homo sapiens
Source: Enrichr library DisGeNET
Set type: genes associated with a disease
Resource: https://www.disgenet.org

Genes (9):
FSHR, HSD3B2, PRKAR1A, CYP11B1, POR, CYP17A1, ESR1, CYB5A, CYP19A1

Gene set: Enlarged polycystic ovaries
